contractile muscle fiber
Sus scrofa, Gene Ontology annotations

Fibers, composed of actin, myosin, and associated proteins, found in cells of smooth or striated muscle.

Identifier: GO:0043292
Synonyms: contractile fibre
Parent terms: is a intracellular membraneless organelle; is a supramolecular fiber; part of cytoplasm
Child terms with annotated genes: muscle myosin complex (2); myofibril (167); smooth muscle contractile fiber (2)
Aspect: cellular component
Evidence codes: IEA electronic annotation

Genes annotated directly: located in, IEA (5):
- DES (desmin)
- SMPX (small muscle protein X-linked)
- HSPB1 (heat shock protein family B (small) member 1)
- PPP1R12A (protein phosphatase 1 regulatory subunit 12A)
- GJA1 (gap junction protein alpha 1)

Further genes annotated to more specific terms (165):
SCN3B, A0A8W4FN58, AHNAK, CSRP3, PDLIM7, MYL4, PGM5, LRRC39, KLHL40, BMP10, MYOD1, MYH15, MYBPC3, TCAP, TNNC2, CASQ1, JUP, MYBPC2, MYH4, SCO2, CSRP1, PECAM1, CASQ2, ACTC1, FBXO32,
MYO18B, SCO1, UNC45B, IDO1, TNNI2, AKAP4, ACTN4, FBP2, LMOD1, VCL, ABRA, PDLIM1, GGPS1, MYL9, NEB, KRT19, DMD, C10orf71, MYPN, RYR2, ACTN3, SYNC, TNNI3, MYL7, CMYA5,
CAPN3, FRMD4B, ACTG1, LOC100736765, RYR3, PDLIM2, MYBPC1, PDLIM4, KLHL41, ITGB1BP2, RYR1, ABLIM2, NRAP, ACTN2, CAPZB, MYH7B, IGFN1, MMP2, TUFT1, FXR1, TNNT1, TNNI1, PPP2R5A, PDLIM5, TNNC1,
LMOD2, CFL2, PVALEF, TRIM54, KCNJ8, NEXN, SRI, TNNT3, MTMR12, FRG1, PYROXD1, TWF2, ANKRD23, BAG3, DNAJB4, DCTN4, MYH7, CAVIN4, NEBL, MYOM2, CACNA1S, TMOD3, ANKRD2, KCNN2, PARVB,
LRRC10, ARF1, TMOD2, NBR1, A0A5G2QZ41, MYOZ1, XIRP2, MYOZ2, KCNN1, KRT8, LDB3, SMN1, MYL3, MYH8, ATP2B4, MYH11, MYOZ3, TNNT2, SYNPO2L, STUB1, MTM1, MYH1, PLEC, DST, PALLD,
CTNNB1, ACTA1, LMAN1, KY, TRIM63, SQSTM1, FBXL22, A0A5G2R996, MYH2, MYH13, ILK, FKBP1B, POLR2M, SYNE2, ARHGEF25, SPTAN1, MYBPHL, CSRP2, MYOT, MYH3, TMOD1, JPH1, PPP3CB, TRIM32, MYZAP,
HRC, OBSCN, SYNPO2, PDLIM3, MYOM3, SPTBN1, KCNN3, PARVA, MYBPH, TMOD4, ADPRHL1, KAT2B, SVIL, ACTN1, MYOM1
